Biliary_epithelial_cell
Homo sapiens, Enrichr library Jensen TISSUES

Set type: genes or proteins expressed in a tissue or cell type
Resource: http://tissues.jensenlab.org/

Genes (16):
AFP CFTR CX3CL1 EPCAM HGF KRT19 KRT7 NOTCH2 NUP210 ONECUT1 PKHD1 PPFIBP2 S100A4 SNAPC2 SPATA20 TCFL5
